Organism: Mus musculus
Source: Alliance of Genome Resources disease annotations
Evidence codes: IEA electronic annotation

Associated genes (2):
- Fgf23 (fibroblast growth factor 23): implicated via orthology, IEA based on FGF23 (Hsa)
- Slc34a1 (solute carrier family 34 (sodium phosphate), member 1): marker via orthology, IEA based on Slc34a1 (Rno)

Further genes annotated to more specific terms (11):
- Clcn5 (chloride channel, voltage-sensitive 5)
- Dmp1 (dentin matrix protein 1)
- Fam20c (FAM20C, golgi associated secretory pathway kinase)
- Fgf2 (fibroblast growth factor 2)
- Gy (gyro deletion region)
- Nherf1 (NHERF family PDZ scaffold protein 1)
- Nherf2 (NHERF family PDZ scaffold protein 2)
- Nherf4 (NHERF family PDZ scaffold protein 4)
- Pdzk1 (PDZ domain containing 1)
- Phex (phosphate regulating endopeptidase homolog, X-linked)
- Slc34a3 (solute carrier family 34 (sodium phosphate), member 3)

Disease: hypophosphatemia
A phosphorus metabolism disease that is characterized by hypophosphatemia and the symptoms of osteomalacia including bone pain, skeletal deformities and osteoarthritis.
Identifier: DOID:0050336
Synonyms: hypophosphatemias
Parent terms: is a phosphorus metabolism disease
Child terms with annotated genes: hypophosphatemic nephrolithiasis/osteoporosis (5); Hypophosphatemic Rickets (9); Familial Hypophosphatemia (9)
